GO term: collagen type XIX trimer
Species: Bos taurus
Database: Gene Ontology annotations
Description: A collagen homotrimer made of three alpha1(XIX) collagen chains, each presenting interrupted triple helical collagen domains. Localizes to basement membrane ECMs, not known to associate with any fibrillar collagens that are predominantly found in the interstitial extracellular matrix.
Identifier: GO:1990318
Parent terms: is a collagen trimer; is a extracellular protein-containing complex; part of collagenous component of basement membrane
Aspect: cellular component
Evidence codes: IEA electronic annotation

Genes annotated directly (1):
- COL19A1 (collagen type XIX alpha 1 chain): part of, IEA
